Organism: Homo sapiens
Source: GenCC gene-disease validity submissions

Genes (2):
- NPC1 (NPC intracellular cholesterol transporter 1): supportive (autosomal recessive, Orphanet) PMID:20301473
- NPC2 (NPC intracellular cholesterol transporter 2): supportive (autosomal recessive, Orphanet) PMID:20301473

Disease: Niemann-Pick disease type C, severe perinatal form
Identifier: MONDO:0016306
